Mature neuron, Olfactory neuroepithelium
Homo sapiens, CellMarker 2.0

Papers: Single cell analysis of olfactory neurogenesis and differentiation in adult humans. Nature neuroscience 2020 (PMID 32066986)
Tissue: Olfactory neuroepithelium
Condition: normal

Marker genes (4):
- RTP1 (receptor transporter protein 1): experiment (PMID 32066986)
- GNG13 (G protein subunit gamma 13): experiment (PMID 32066986)
- EBF2 (EBF transcription factor 2): experiment (PMID 32066986)
- CBX8 (chromobox 8): experiment (PMID 32066986)
